Organism: Candida albicans SC5314
Source: Gene Ontology annotations
Aspect: biological process
Evidence codes: IMP mutant phenotype

Genes annotated directly (4):
- CRZ1 (DNA-binding transcription factor): acts upstream of or within, IMP PMID:17927701
- CRZ2 (Crz2p): acts upstream of or within, IMP PMID:17927701
- CUP2 (Cup2p): acts upstream of or within, IMP PMID:8436951
- RGD1 (Rgd1p): acts upstream of or within, IMP PMID:20637818

GO term: cellular response to acidic pH
Any process that results in a change in state or activity of a cell (in terms of movement, secretion, enzyme production, gene expression, etc.) as a result of a pH stimulus with pH < 7. pH is a measure of the acidity or basicity of an aqueous solution.
Identifier: GO:0071468
Parent terms: is a response to acidic pH; is a cellular response to pH
